Organism: Homo sapiens
Source: miEAA, NPInter mature

microRNAs (3):
hsa-miR-1224-3p, hsa-miR-154-3p, hsa-miR-487a-3p

microRNA set: AC000110.1
